Gene set: GOBP_REGULATION_OF_SOMATIC_STEM_CELL_POPULATION_MAINTENANCE
Species: Homo sapiens
Database: MSigDB 2026.2.Hs, GO biological process
Description: regulation of somatic stem cell population maintenance
Exact source: GO:1904672

Members (6):
- LBH (LBH regulator of Wnt signaling pathway)
- MIR145 (microRNA 145)
- MYC (MYC proto-oncogene, bHLH transcription factor)
- TAF5L (TATA-box binding protein associated factor 5 like)
- TAF6L (TATA-box binding protein associated factor 6 like)
- TP63 (tumor protein p63)
